VXN (Homo sapiens): relations recorded in curated interaction databases

VXN interacts with CABP2 (IntAct/BioGRID) [PMID 32296183]; CEP70 (IntAct/BioGRID) [PMID 32296183]; FHL2 (IntAct/BioGRID) [PMID 32296183]; NTAQ1 (IntAct/BioGRID) [PMID 32296183]; TRIM61 (BioGRID) [PMID 33961781]; ZNF76 (IntAct/BioGRID) [PMID 32296183].